# Torcetrapib

Organism: Homo sapiens
Source: DSigDB
Evidence: text mining of abstracts

Genes named with it (2):
- CETP (cholesteryl ester transfer protein): PMID 20957118, 20511482, 22362199, 20406242, 20051879, 22432840
- HSD11B1 (hydroxysteroid 11-beta dehydrogenase 1): PMID 21340169, 24606517, 20222814, 22088767, 20458119, 22871191
